Relations of Homo sapiens ZNF674 in curated interaction databases, through Pathway Commons

ZNF674 interacts with CUL3 (BioGRID) [PMID 35563538]; H3-4 (IntAct/BioGRID) [PMID 30021884]; S100A7 (BioGRID) [PMID 33961781]; S100A7A (BioGRID) [PMID 33961781]; SBSN (BioGRID) [PMID 33961781]; SERPINA3 (BioGRID) [PMID 33961781]; SERPINB4 (BioGRID) [PMID 33961781]; TRIM28 (BioGRID) [PMID 33961781].